Organism: Sus scrofa
Source: Gene Ontology annotations
Aspect: molecular function
Evidence codes: IBA biological aspect of ancestor; IEA electronic annotation; ISS sequence or structural similarity

Genes annotated directly (2):
- RABGGTA: contributes to, IBA | enables, IEA; ISS
- FNTA (farnesyltransferase, CAAX box, subunit alpha): enables, IEA

GO term: Rab geranylgeranyltransferase activity
Catalysis of the reaction: 2 geranylgeranyl diphosphate + protein-cysteine = 2 S-geranylgeranyl-protein + 2 diphosphate. This reaction is the formation of two thioether linkages between the C-1 atom of the geranylgeranyl groups and two cysteine residues within the terminal sequence motifs XXCC, XCXC or CCXX. Known substrates include Ras-related GTPases of a single family and the Rab family.
Identifier: GO:0004663
Synonyms: geranylgeranyl-diphosphate,geranylgeranyl-diphosphate:protein-cysteine geranyltransferase activity; GGTase-II activity; GGTaseII activity; protein geranylgeranyltransferase type II activity; Rab-protein geranylgeranyltransferase activity; RabGGTase activity
Parent terms: is a protein geranylgeranyltransferase activity
